# Philadelphia chromosome positive chronic myelogenous leukemia

Organism: Homo sapiens
Source: Enrichr library DisGeNET
Set type: genes associated with a disease
Resource: https://www.disgenet.org

Genes (27):
- MECOM (MDS1 and EVI1 complex locus)
- PAFAH1B1 (platelet activating factor acetylhydrolase 1b regulatory subunit 1)
- TP53 (tumor protein p53)
- DLL1 (delta like canonical Notch ligand 1)
- RALGAPB (Ral GTPase activating protein non-catalytic subunit beta)
- ETV6 (ETS variant transcription factor 6)
- ABCB1 (ATP binding cassette subfamily B member 1)
- TET2 (tet methylcytosine dioxygenase 2)
- HOXA9 (homeobox A9)
- CALCA (calcitonin related polypeptide alpha)
- TBC1D9 (TBC1 domain family member 9)
- NUP98 (nucleoporin 98 and 96 precursor)
- SF3B1 (splicing factor 3b subunit 1)
- HRAS (HRas proto-oncogene, GTPase)
- BCR (BCR activator of RhoGEF and GTPase)
- MNDA (myeloid cell nuclear differentiation antigen)
- YY1 (YY1 transcription factor)
- ABL1 (ABL proto-oncogene 1, non-receptor tyrosine kinase)
- IFNA2 (interferon alpha 2)
- EVPL (envoplakin)
- ABCB6 (ATP binding cassette subfamily B member 6 (LAN blood group))
- CCR7 (C-C motif chemokine receptor 7)
- PSMB6 (proteasome 20S subunit beta 6)
- G6PD (glucose-6-phosphate dehydrogenase)
- A2ML1 (alpha-2-macroglobulin like 1)
- YWHAE (tyrosine 3-monooxygenase/tryptophan 5-monooxygenase activation protein epsilon)
- MTTP (microsomal triglyceride transfer protein)
